Organism: Homo sapiens
Source: ChEA3, ARCHS4 co-expression library
Content: the 300 genes whose expression follows the factor's most closely across public RNA-seq samples

Co-expressed genes (300):
HOXB9, HOXB6, HOXB5, HOXB3, HOXC4, HOXB4, HOXB7, HOXA5, PAX2, HOXB2, NSMF, HOXC5, PTMS, PRRC2A, HOXA4, HOXC6, ATN1, SF3A2, LBX1, U2AF2, ACTN4, LMNB2, HNRNPUL1, FBXL19, PRR36,
HOXD3, HOXD4, PRR12, PRRC2B, KDELR1, HCFC1, CIZ1, HOXA3, BAG6, MAZ, CDH24, HS6ST1, SCRT2, NTSR1, UBA1, ZNF503, NLGN2, MARCHF4, AXIN2, STRN4, SCAF1, POM121, TRIM28, TAF15, MTA1,
EEF2, RAI1, CELSR3, AP2B1, HOXD9, ZNF768, DPYSL3, HNRNPL, SSRP1, ZNF664, IGLON5, MARCKSL1, VARS1, PTPRS, AKT1S1, PLPPR3, SLC1A5, SCRIB, NCOR2, GOLGA2P7, GRIN2D, CARM1, SRCAP, HOXD10, FGFRL1,
CHERP, YBX1, GPRIN1, WIZ, ILF3, ERF, FBRSL1, GANAB, CIC, PRKCSH, SLC4A2, NR2F1, ANKRD52, CSNK1E, SYMPK, PTPN23, INCENP, TAOK2, CNOT3, PRPF8, ZNF703, ATXN2L, MAST2, MTCL2, TMEM132E,
PKN3, LLGL1, UBE2M, INTS1, ZMIZ2, DEFB129, TNRC18, MLLT1, CMIP, SMARCA4, FAM171A2, PCGF2, UBE2S, PRPF19, RAC3, LRRC59, KMT2D, GNB1, NSD2, SREBF2, CHD4, IPO7, FAM168B, PSMD3, KHSRP,
RAD23B, EDDM3B, ZNF598, CDK16, SAMD4B, CDC42BPB, EIF4G1, SZRD1, B4GALNT4, MDC1, CRISP1, HNRNPAB, ELSPBP1, ZDHHC8, NACC1, MGAT4B, IRAK1, SH3GL1, RNF40, ATAD3A, TRAF7, OR7E19P, HOXA7, FSCN1, DVL3,
SETD1A, HDGF, NOC2L, REPIN1, PATE1, ABL1, FUS, H2AX, CLUH, PDAP1, DAZAP1, UBQLN4, ZMIZ1, SNRNP70, STIP1, CELF3, KRTAP2-3, HOXA11, ZC3H7B, SRRM2, PYGB, SELENON, ACIN1, HMGA1, ARHGAP33,
LMNB1, DBN1, TNPO2, GTF3C1, AP3D1, AP1S1, UBAP2L, ADAM7, DEFB110, KDM5C, RBP1, PTOV1, POM121C, FOXM1, LRP5, RAVER1, USP5, SF1, HNRNPA3, BTBD2, ARVCF, PES1, GSK3A, TRRAP, SOX12,
EPHA2, WFDC9, ZNF777, HIRA, GLRA2, AGRN, GDI1, POLR2A, INPPL1, LCN8, SNRPA, RECQL4, TCF3, ZNF865, DEFB106B, SRRT, SF3A1, GCN1, BMP4, KIFC1, PCNX3, ARHGAP35, PLXNA1, EIF5A, NELFB,
VAV2, LENG8, RGMA, CTDNEP1, CPSF1, EIF4G2, ARHGAP39, MTA2, KHDRBS1, ZNF629, NT5DC2, PLCD3, KPNB1, RCOR2, PPP1R26, DVL1, IGF2BP2, SNRNP200, SUPT6H, ALYREF, YWHAG, HMX3, RHBDL3, ARHGDIA, BCL9L,
SAPCD2, LARP1, PIK3R2, AGAP1, CAD, MEGF8, GNB2, NONO, ZNF358, UBTF, PLCB3, HNRNPUL2-BSCL2, EPN1, PBX2, ITPR3, CADM4, KMT2B, CUEDC1, CCDC85C, TMEM63B, SENP3, FOXC1, NEURL4, LZTS2, MGAT5B,
HOXC10, MNX1, HOXA10, IRF2BP1, GPSM1, SMARCD1, REXO1, HOXA6, CPSF7, CAPNS1, ZBTB12, TTYH3, PPP5C, B4GALT2, SLC7A1, PLXNB2, VANGL2, YWHAE, MEN1, ADGRL1, SBK1, NCAPD2, JAG2, RPL23AP42, HOXD11

Transcription factor: HOXB8 (homeobox B8)
